Organism: Gallus gallus
Source: Gene Ontology annotations
Aspect: biological process
Evidence codes: IBA biological aspect of ancestor; IEA electronic annotation; ISS sequence or structural similarity

Genes annotated directly (5):
- ENTPD7 (ectonucleoside triphosphate diphosphohydrolase 7): involved in, IBA
- ENTPD5 (ectonucleoside triphosphate diphosphohydrolase 5): involved in, ISS; IBA
- ENTPD6 (ectonucleoside triphosphate diphosphohydrolase 6): involved in, IBA
- ENTPD4 (ectonucleoside triphosphate diphosphohydrolase 4): involved in, IBA; IEA
- A0A8V0XQY2: involved in, IBA; IEA

GO term: UDP catabolic process
The chemical reactions and pathways resulting in the breakdown of UDP, uridine (5'-)diphosphate.
Identifier: GO:0006256
Synonyms: UDP breakdown; UDP catabolism; UDP degradation
Parent terms: is a pyrimidine ribonucleoside diphosphate catabolic process; is a pyrimidine ribonucleotide catabolic process; is a UDP metabolic process
